Organism: Saccharomyces cerevisiae S288C
Source: Saccharomyces Genome Database phenotype annotations

Genes whose perturbation gives this phenotype (1):
- AFG2 (AAA family ATPase AFG2): null, heterozygous diploid, systematic mutation set PMID:24360837

Phenotype: resistance to chemicals: decreased (diazaborine derivative)
Parent terms: is a resistance to chemicals: decreased
